# RXRB (retinoid X receptor beta)

Organism: Homo sapiens
Source: ChEA3 tissue library, adipose
Content: genes co-expressed with the factor in samples of this tissue

Co-expressed genes (300):
FHIP1B RSAD1 GORASP1 ANKZF1 RGL2 APBB3 GDI1 CDK5RAP3 CHKB PYGO2 SLC44A2 PHF1 TTC31 KAT2A FAM193B CRTC2 TMUB2 NXF1 TMEM109 USP21 CENPT PBX2 MAU2 CCNL2 SH2B1
ATF6B CNPPD1 PPT2 ZNF580 OSBPL7 CDK9 MBD1 TRIB2 BSDC1 ERCC3 DXO DCST2 LCAT ZBTB48 PLD2 STX16 CLK2 COG1 INO80E TUBG2 ZNF251 LY6G5B PHC1 ZNF76 ALS2CL
DNAJB2 SLC25A28 ZFYVE19 PBXIP1 WWP2 UBA7 CTDSP1 ZNF862 GDPD3 CPSF7 PAN2 SELENBP1 SNRNP70 SEC24C PNMA1 FAM229A WDR45 DCAF8 MSL1 MAPK3 ACCS CALCOCO1 ZFAND2B PEAR1 MTMR9LP
SF1 VAMP1 RP4-800G7.2 RP11-864I4.1 GABBR1 CAPN11 TTLL3 TAF1C COLQ PCIF1 TPRG1L GTF2H4 IFT27 MKNK1 TCTA RP11-949J7.8 LPCAT4 JMJD7-PLA2G4B PILRB APH1A PRR14 MINK1 TBC1D17 HDAC6 HECTD3
FLOT1 STRADA MYL9 STING1 RBM6 BRD9 ABHD14B DPH7 VARS2 TMEM74B WASH2P CLASRP AAAS EFNA1 ESAM SH3GL1P3 TRIP10 CSAD FAM156A EIF2B5 PCED1A TMEM178A PIP4P1 NEIL1 SEC31B
C6orf136 HDAC7 GPIHBP1 HNRNPUL2 C20orf96 GALT INTS15 OTUD5 CD151 EZH1 HARS2 MTFR1L NSUN5P1 CBX7 RP4-635E18.9 RAB24 MLLT6 VIPR1 RING1 EIF2AK1 SH3GLB2 CSNK1D RP13-104F24.1 ENGASE TSPAN9
FHOD1 ABTB1 MBD6 SLC35A4 RAB5B VPS39 PABPN1 SDR39U1 TMEM198B SLC35E2B AKAP17A TBC1D13 ASPRV1 STAT6 MT-ATP6 ZNF384 RAPGEF3 RASSF1 SUN1 ARAP3 WASH3P CD2BP2 PDCL3P4 POU6F1 SSBP3
GNL1 METTL25B MAPK11 HSF4 MAN2C1 ULK3 NAXD PTPN18 OR2S1P EIF1B TUT1 QARS NLRP1 CHMP4B LMBR1L FBXL6 DELE1 NPRL2 FOXO4 BRD2 BTN2A1 ADCY6 PSMC5 EGFL8 CD99L2
LENG8 GMPR2 CRYGS MFNG ADAM11 MT-ND2 RP5-966M1.6 AC006449.1 AC006449.2 ZNF692 IL11RA GNAI2 ZFYVE27 POPDC2 VMA22 CIRBP AMT DHRS1 ZDHHC18 SRRT GUCA1B FBXW4 SLC29A1 RBM17 FLOT2
DDX23 HOXB3 TMEM80 STARD3 IST1 TEF YIPF3 DTX3 AKAP8L GSTM2 FN3KRP CD300LG GOLGA8A SYVN1 NDRG2 ARHGEF15 NPEPL1 VPS28 DHX16 PRICKLE4 CCS LIMS2 TINAGL1 CTDSP2 CDK11B
FRS3 RAMP2 RNF167 ACTR1B CRELD1 PRPF6 TNFRSF14 MT-ND4 ASCC2 INTS3 AC255361.1 CTNNBIP1 NUCB1 BTNL9 WASH6P MYO15B GLYR1 CTB-167G5.7 CTSF BGLAP AHSA2P CPNE1 CHTF8 TBCD NPR2
NRBP2 PKN3 POLL PLCG1 MAN2A2 RP11-231C14.4 ENTREP1 ZMIZ2 PITHD1 RAD9A ECHDC2 ING4 CDK11A TNPO2 RUSF1 QRICH1 SMARCD1 FHIP2B FAM156B CAPNS1 LAS1L BLOC1S3 MKS1 ADCY4 CDK10
